epithelial cell proliferation involved in salivary gland morphogenesis (GO:0060664)
Mus musculus, miEAA, GO Annotations indirect mature

microRNAs (33):
- mmu-let-7i-5p
- mmu-miR-125b-5p
- mmu-miR-126a-5p
- mmu-miR-142a-3p
- mmu-miR-146a-5p
- mmu-miR-150-5p
- mmu-miR-17-5p
- mmu-miR-181b-5p
- mmu-miR-185-5p
- mmu-miR-1912-3p
- mmu-miR-1943-5p
- mmu-miR-19a-3p
- mmu-miR-20a-5p
- mmu-miR-210-3p
- mmu-miR-223-3p
- mmu-miR-296-3p
- mmu-miR-298-5p
- mmu-miR-31-5p
- mmu-miR-338-3p
- mmu-miR-344d-3p
- mmu-miR-344e-3p
- mmu-miR-3473a
- mmu-miR-351-5p
- mmu-miR-410-3p
- mmu-miR-410-5p
- mmu-miR-425-5p
- mmu-miR-494-3p
- mmu-miR-669a-3-3p
- mmu-miR-669a-3p
- mmu-miR-669o-3p
- mmu-miR-758-3p
- mmu-miR-882
- mmu-miR-98-5p
